# hereditary lymphedema ID

Organism: Mus musculus
Source: Alliance of Genome Resources disease annotations
Evidence codes: IEA electronic annotation

A hereditary lymphedema characterized by autosomal dominant inheritance that has material basis in mutation in the VEGFC gene on chromosome 4q34.

Associated genes (1):
- Vegfc (vascular endothelial growth factor C): implicated via orthology, IEA based on VEGFC (Hsa)

Identifier: DOID:0070209
Synonyms: LMPH1D; LYMPHATIC MALFORMATION 4
Parent terms: is a hereditary lymphedema; is a autosomal dominant disease
